# Jaw Neoplasms

Organism: Rattus norvegicus
Source: Rat Genome Database disease ontology annotations
Evidence codes: IMP mutant phenotype

Cancers or tumors of the MAXILLA or MANDIBLE unspecified. For neoplasms of the maxilla, MAXILLARY NEOPLASMS is available and of the mandible, MANDIBULAR NEOPLASMS is available.

Genes annotated directly (2):
- Apc (APC regulator of WNT signaling pathway): IMP PMID:17360473
- Apc<Pirc>: IMP PMID:17360473

Further genes annotated to more specific terms (7):
- Braf (B-Raf proto-oncogene, serine/threonine kinase)
- Cdc73 (cell division cycle 73)
- Ctnnb1 (catenin beta 1)
- Defb1 (defensin beta 1)
- Defb4 (defensin beta 4)
- Defb5 (defensin beta 5)
- Smo (smoothened, frizzled class receptor)

Identifier: DOID:9004594
Synonyms: jaw neoplasm; neoplasm of jaw
Parent terms: is a Skull Neoplasms; is a Jaw Diseases
Child terms with annotated genes: jaw cancer (1); Maxillary Neoplasms (1); Mandibular Neoplasms (5)
